Gene set: factordependent
Species: Homo sapiens
Database: Harmonizome dataset GeneRIF Biological Term Annotations
Set type: biological term
Association: gene-biological term associations from literature-supported statements describing functions of genes
Measurement: association by literature curation

Genes (51):
- MYLK (myosin light chain kinase)
- PLD2 (phospholipase D2)
- PIK3CA (phosphatidylinositol-4,5-bisphosphate 3-kinase catalytic subunit alpha)
- YKT6 (YKT6 vesicular SNARE protein)
- TP53 (tumor protein p53)
- AURKA (aurora kinase A)
- SIRT1 (sirtuin 1)
- PDGFB (platelet derived growth factor subunit B)
- HNF1A (HNF1 homeobox A)
- CDKN1B (cyclin dependent kinase inhibitor 1B)
- ARF1 (ARF GTPase 1)
- GP1BA (glycoprotein Ib platelet subunit alpha)
- USP17L2 (ubiquitin specific peptidase 17 like family member 2)
- CSF2 (colony stimulating factor 2)
- HGF (hepatocyte growth factor)
- MAPK8 (mitogen-activated protein kinase 8)
- MYC (MYC proto-oncogene, bHLH transcription factor)
- DEFB103B (defensin beta 103B)
- SH3PXD2B (SH3 and PX domains 2B)
- AKT1 (AKT serine/threonine kinase 1)
- F3 (coagulation factor III, tissue factor)
- MUC1 (mucin 1, cell surface associated)
- F2 (coagulation factor II, thrombin)
- CTNNB1 (catenin beta 1)
- ETV6 (ETS variant transcription factor 6)
- VWF (von Willebrand factor)
- MMP9 (matrix metallopeptidase 9)
- PIK3CG (phosphatidylinositol-4,5-bisphosphate 3-kinase catalytic subunit gamma)
- RNASE7 (ribonuclease A family member 7)
- MYCN (MYCN proto-oncogene, bHLH transcription factor)
- MAPK7 (mitogen-activated protein kinase 7)
- HIF1A (hypoxia inducible factor 1 subunit alpha)
- WNT1 (Wnt family member 1)
- SLC6A3 (solute carrier family 6 member 3)
- TGFA (transforming growth factor alpha)
- EPHA1 (EPH receptor A1)
- F7 (coagulation factor VII)
- CSF2RA (colony stimulating factor 2 receptor subunit alpha)
- ARFIP1 (ARF interacting protein 1)
- CREB1 (cAMP responsive element binding protein 1)
- TCFL5 (transcription factor like 5)
- MCM7 (minichromosome maintenance complex component 7)
- CALM1 (calmodulin 1)
- IL3 (interleukin 3)
- EGF (epidermal growth factor)
- PIK3R1 (phosphoinositide-3-kinase regulatory subunit 1)
- SIGLEC9 (sialic acid binding Ig like lectin 9)
- ARG2 (arginase 2)
- CDK20 (cyclin dependent kinase 20)
- VEGFA (vascular endothelial growth factor A)
- PDGFRB (platelet derived growth factor receptor beta)
